GO term: male gonad development
Species: Danio rerio
Database: Gene Ontology annotations
Description: The process whose specific outcome is the progression of the male gonad over time, from its formation to the mature structure.
Identifier: GO:0008584
Synonyms: testicular development; testis development
Parent terms: is a gonad development; part of development of primary male sexual characteristics
Child terms with annotated genes: Sertoli cell differentiation (1)
Aspect: biological process
Evidence codes: IMP mutant phenotype

Genes annotated directly (2):
- dmrt1 (doublesex and mab-3 related transcription factor 1): acts upstream of or within, IMP PMID:27940159; IMP PMID:28893856; IMP PMID:32001440
- cyp11c1 (cytochrome P450, family 11, subfamily C, polypeptide 1): acts upstream of or within, IMP PMID:32222764

Further genes annotated to more specific terms (1):
tcf21
